Factor: Brf1 (BRF1, RNA polymerase III transcription initiation factor 90 kDa subunit)
Species: Mus musculus
Database: ChIP-Atlas target genes
Method: ChIP-seq peaks within 5 kb of the transcription start site, averaged over public experiments; at most 1,000 genes are listed

Genes ranked by mean peak score (60):
Trim41 Rab11a Borcs6 Zfp692 Mynn Actrt3 Ndufs7 Ilf2 Btn1a1 Knl1 Fmc1 Prmt5 Lasp1 Plxdc1 Agbl5 Tcstv3 Psmb3 Pcgf2 Trim7 Cfap126 Hes7 Aloxe3 Tia1 Zfp839 Mok
Zfp184 Brms1 B4gat1 Plekhg2 Cfap418 Aurkb Mdm4 Polg Imp4 Vma22 Rs1 Rnase4 Ang Mettl26 Abhd6 Vmn2r102 H4c8 H3c8 H2ac10 Fbxo31 Wwox Oasl1 Cldn34d Tmem107 Abt1
Polr3e Ctnna3 Acp6 Or6c213 Sacm1l Smarcc2 Esr1 Ankar Lta4h Cwc25
